# PMC7565308 F6

Organism: Homo sapiens
Source: Enrichr library PFOCR Pathways 2023
Set type: genes read from a pathway figure of a published paper
Resource: https://pfocr.wikipathways.org/

Genes (40):
- FKBP5 (FKBP prolyl isomerase 5)
- SYK (spleen associated tyrosine kinase)
- MAPK3 (mitogen-activated protein kinase 3)
- TNF (tumor necrosis factor)
- MTOR (mechanistic target of rapamycin kinase)
- BCL10 (BCL10 immune signaling adaptor)
- BCL2L1 (BCL2 like 1)
- TRAF3 (TNF receptor associated factor 3)
- NR3C1 (nuclear receptor subfamily 3 group C member 1)
- FADD (Fas associated via death domain)
- RPS6 (ribosomal protein S6)
- IL6 (interleukin 6)
- PLCG2 (phospholipase C gamma 2)
- PIK3CA (phosphatidylinositol-4,5-bisphosphate 3-kinase catalytic subunit alpha)
- AR (androgen receptor)
- CARD11 (caspase recruitment domain family member 11)
- CD79A (CD79a molecule)
- CASP10 (caspase 10)
- CFLAR (CASP8 and FADD like apoptosis regulator)
- FAF1 (Fas associated factor 1)
- EIF4E (eukaryotic translation initiation factor 4E)
- PRKCB (protein kinase C beta)
- PDCD4 (programmed cell death 4)
- BCL2 (BCL2 apoptosis regulator)
- NFKBIA (NFKB inhibitor alpha)
- MAPK1 (mitogen-activated protein kinase 1)
- LYN (LYN proto-oncogene, Src family tyrosine kinase)
- CASP8 (caspase 8)
- TRAF6 (TNF receptor associated factor 6)
- TNFAIP3 (TNF alpha induced protein 3)
- TP53 (tumor protein p53)
- BID (BH3 interacting domain death agonist)
- BTK (Bruton tyrosine kinase)
- BIRC5 (baculoviral IAP repeat containing 5)
- HSP90AA1 (heat shock protein 90 alpha family class A member 1)
- MAK (male germ cell associated kinase)
- XIAP (X-linked inhibitor of apoptosis)
- BAX (BCL2 associated X, apoptosis regulator)
- MYC (MYC proto-oncogene, bHLH transcription factor)
- PTEN (phosphatase and tensin homolog)

Study: PMC7565308
